regulation of retinal ganglion cell axon guidance
Sus scrofa, Gene Ontology annotations

Any process that modulates the frequency, rate, or extent of retinal ganglion cell axon guidance, the process in which the migration of an axon growth cone of a retinal ganglion cell (RGC) is directed to its target in the brain in response to a combination of attractive and repulsive cues.

Identifier: GO:0090259
Parent terms: is a regulation of axon guidance
Regulates: regulates retinal ganglion cell axon guidance
Child terms with annotated genes: negative regulation of retinal ganglion cell axon guidance (1); positive regulation of retinal ganglion cell axon guidance (1)
Aspect: biological process
Evidence codes: IEA electronic annotation

Genes annotated directly (1):
- POU4F2 (POU class 4 homeobox 2): involved in, IEA

Further genes annotated to more specific terms (2):
SLIT2 ATOH7
